Organism: Caenorhabditis elegans
Source: WormEnrichr library KEGG 2019
Set type: genes taking part in a curated pathway

Genes (47):
- ppk-3 (1-phosphatidylinositol-3-phosphate 5-kinase)
- K03A1.4 (EF-hand domain-containing protein)
- piki-1 (Phosphatidylinositol 3-kinase piki-1)
- ipp-5 (inositol-polyphosphate 5-phosphatase;putative type I inositol 1,4,5-trisphosphate 5-phosphatase)
- egl-8 (1-phosphatidylinositol 4,5-bisphosphate phosphodiesterase;1-phosphatidylinositol 4,5-bisphosphate phosphodiesterase beta egl-8;Phosphoinositide phospholipase C)
- lfe-2 (Inositol-trisphosphate 3-kinase homolog)
- pisy-1 (CDP-diacylglycerol--inositol 3-phosphatidyltransferase)
- vps-34 (Phosphatidylinositol 3-kinase catalytic subunit type 3)
- age-1 (Phosphatidylinositol 3-kinase age-1)
- ipmk-1 (Kinase)
- pkc-2 (Protein kinase C;Protein kinase C-like 2)
- cal-3 (EF-hand domain-containing protein)
- plc-1 (1-phosphatidylinositol 4,5-bisphosphate phosphodiesterase epsilon-1;Phosphoinositide phospholipase C)
- plc-4 (Phosphoinositide phospholipase C)
- pifk-1B (Phosphatidylinositol 4-kinase beta)
- cal-2 (EF-hand domain-containing protein)
- cdgs-1 (Phosphatidate cytidylyltransferase)
- unc-26 (Synaptojanin)
- F46F11.1 (Inositol hexakisphosphate and diphosphoinositol-pentakisphosphate kinase)
- mtm-3 (Phosphatidylinositol-3,5-bisphosphate 3-phosphatase MTMR3)
- ttx-7 (Inositol monophosphatase ttx-7)
- sacm-1L (Phosphatidylinositol-3-phosphatase SAC1)
- dgk-3 (putative diacylglycerol kinase 3)
- dgk-5 (Diacylglycerol kinase;Putative diacylglycerol kinase K06A1.6)
- mtm-6 (Phosphatidylinositol-3,5-bisphosphate 3-phosphatase MTMR6;phosphatidylinositol-3,5-bisphosphate 3-phosphatase)
- inpp-1 (Inositol polyphosphate-related phosphatase domain-containing protein)
- C56A3.8 (Phosphatidylinositol 4-kinase type 2)
- cmd-1 (Calmodulin;EF-hand domain-containing protein)
- ppk-1 (PIPK domain-containing protein)
- ocrl-1 (Rho-GAP domain-containing protein)
- cal-1 (Calmodulin-like protein;EF-hand domain-containing protein)
- dgk-2 (DAGKc domain-containing protein;Diacylglycerol kinase)
- ppk-2 (1-phosphatidylinositol-5-phosphate 4-kinase)
- dgk-1 (Diacylglycerol kinase)
- pifk-1A (1-phosphatidylinositol 4-kinase;PhosphoInositide Four Kinase (PI-4 Kinase))
- ZC8.6 (Phosphatidylinositol 4-kinase type 2)
- cal-4 (EF-hand domain-containing protein)
- plc-3 (1-phosphatidylinositol 4,5-bisphosphate phosphodiesterase gamma plc-3)
- mtm-1 (Phosphatidylinositol-3,5-bisphosphate 3-phosphatase mtm-1)
- F30A10.3 (Kinase)
- sac-2 (Inositol phosphatase domain-containing protein;SAC domain-containing protein)
- gpap-1 (Putative inositol monophosphatase 3)
- itr-1 (Inositol 1,4,5-trisphosphate receptor itr-1)
- daf-18 (Phosphatidylinositol 3,4,5-trisphosphate 3-phosphatase and dual-specificity protein phosphatase daf-18)
- dgk-4 (Diacylglycerol kinase)
- aap-1 (SH2 domain-containing protein)
- pipp-4P (Phosphatidylinositol-4,5-bisphosphate 4-phosphatase)

Gene list: Phosphatidylinositol signaling system
